8-oxo-7,8-dihydroguanosine triphosphate pyrophosphatase activity
Sus scrofa, Gene Ontology annotations

Catalysis of the reaction: 8-oxo-7,8-dihydroguanosine triphosphate (8-oxo-GTP) + H2O = 8-oxo-7,8-dihydroguanosine diphosphate (8-oxo-GDP) + phosphate. 8-oxo-7,8-dihydroguanosine triphosphate (8-oxo-GTP) is the oxidised form of the free guanine nucleotide and can act as a potent mutagenic substrate for transcription.

Identifier: GO:0008413
Synonyms: 7,8-dihydro-8-oxoguanine-triphosphatase activity; 8-oxo-7,8-dihydroguanine triphosphatase activity; 8-oxo-7,8-dihydroguanosine triphosphatase activity; 8-oxo-GTPase activity
Parent terms: is a nucleoside triphosphate diphosphatase activity
Aspect: molecular function
Evidence codes: IBA biological aspect of ancestor; IEA electronic annotation

Genes annotated directly (2):
- NUDT1 (nudix hydrolase 1): enables, IEA; IBA
- NUDT15 (nudix hydrolase 15): enables, IBA; IEA
